Organism: Mus musculus
Source: Gene Ontology annotations
Aspect: biological process
Evidence codes: IEA electronic annotation; IMP mutant phenotype; ISO sequence orthology

Genes annotated directly (3):
- Ncf1 (neutrophil cytosolic factor 1): acts upstream of or within, IMP PMID:17526748
- Prf1 (perforin 1 (pore forming protein)): involved in, IEA
- Stxbp2 (syntaxin binding protein 2): involved in, IEA; ISO

Further genes annotated to more specific terms (70):
- Arg1 (arginase, liver)
- Arl8b (ADP-ribosylation factor-like 8B)
- Cd2 (CD2 antigen)
- Cd226 (CD226 antigen)
- Cebpg (CCAAT/enhancer binding protein gamma)
- Coro1a (coronin, actin binding protein 1A)
- Ctsc (cathepsin C)
- Ctsg (cathepsin G)
- Ctsh (cathepsin H)
- Cxcl1 (C-X-C motif chemokine ligand 1)
- Dao (D-amino acid oxidase)
- Ebag9 (estrogen receptor-binding fragment-associated gene 9)
- Elane (elastase, neutrophil expressed)
- Emp2 (epithelial membrane protein 2)
- F2 (coagulation factor II)
- Fcgr1 (Fc receptor, IgG, high affinity I)
- Fcgr2b (Fc receptor, IgG, low affinity IIb)
- Fcgr3 (Fc receptor, IgG, low affinity III)
- Fcgr4 (Fc receptor, IgG, low affinity IV)
- Gfus (GDP-L-fucose synthase)
- Grb2 (growth factor receptor bound protein 2)
- Gzmb (granzyme B)
- Gzmc (granzyme C)
- Gzmm (granzyme M (lymphocyte met-ase 1))
- H60b (histocompatibility 60b)
- H60c (histocompatibility 60c)
- Hcst (hematopoietic cell signal transducer)
- Hprt1 (hypoxanthine phosphoribosyltransferase 1)
- Ighe (Immunoglobulin heavy constant epsilon)
- Ighg1 (immunoglobulin heavy constant gamma 1 (G1m marker))
- Ighg2a (immunoglobulin heavy constant gamma 2A)
- Il18 (interleukin 18)
- Inpp5d (inositol polyphosphate-5-phosphatase D)
- Kctd9 (potassium channel tetramerisation domain containing 9)
- Kif5b (kinesin family member 5B)
- Klrk1 (killer cell lectin-like receptor subfamily K, member 1)
- Lyst (lysosomal trafficking regulator)
- Mpo (myeloperoxidase)
- Myd88 (myeloid differentiation primary response gene 88)
- Nectin2 (nectin cell adhesion molecule 2)
- Nfkbiz (nuclear factor of kappa light polypeptide gene enhancer in B cells inhibitor, zeta)
- Nkg7 (natural killer cell group 7 sequence)
- Nlrp6 (NLR family, pyrin domain containing 6)
- Pcyox1l (prenylcysteine oxidase 1 like)
- Pik3cb (phosphatidylinositol-4,5-bisphosphate 3-kinase catalytic subunit beta)
- Pik3r1 (phosphoinositide-3-kinase regulatory subunit 1)
- Plekhm2 (pleckstrin homology and RUN domain containing M2)
- Prdx1 (peroxiredoxin 1)
- Ptpn6 (protein tyrosine phosphatase, non-receptor type 6)
- Pvr (poliovirus receptor)
- Rab27a (RAB27A, member RAS oncogene family)
- Raet1a (retinoic acid early transcript 1, alpha)
- Raet1b (retinoic acid early transcript beta)
- Raet1c (retinoic acid early transcript gamma)
- Raet1d (retinoic acid early transcript delta)
- Raet1e (retinoic acid early transcript 1E)
- Rnf19b (ring finger protein 19B)
- Scnn1b (sodium channel, nonvoltage-gated 1 beta)
- Serpinb9 (serine (or cysteine) peptidase inhibitor, clade B, member 9)
- Serpinb9b (serine (or cysteine) peptidase inhibitor, clade B, member 9b)
- Snap23 (synaptosomal-associated protein 23)
- Stx11 (syntaxin 11)
- Tigit (T cell immunoreceptor with Ig and ITIM domains)
- Trem1 (triggering receptor expressed on myeloid cells 1)
- Trem3 (triggering receptor expressed on myeloid cells 3)
- Tusc2 (tumor suppressor 2, mitochondrial calcium regulator)
- Unc13d (unc-13 homolog D)
- Vamp7 (vesicle-associated membrane protein 7)
- Vamp8 (vesicle-associated membrane protein 8)
- Vav1 (vav guanine nucleotide exchange factor 1)

GO term: leukocyte mediated cytotoxicity
The directed killing of a target cell by a leukocyte.
Identifier: GO:0001909
Synonyms: immune cell mediated cell death; immune cell mediated cell killing; immune cell mediated cytotoxicity; leucocyte mediated cytotoxicity
Parent terms: is a cell killing; is a leukocyte mediated immunity
Child terms with annotated genes: antibody-dependent cellular cytotoxicity (7); T cell mediated cytotoxicity (17); natural killer cell mediated cytotoxicity (39); neutrophil mediated cytotoxicity (15)
